# nocturnal asthma

Organism: Danio rerio
Source: Alliance of Genome Resources disease annotations
Evidence codes: IEA electronic annotation

A chronic asthma that is characterized by significant decline in pulmonary function and increase of airway inflammation at night. During sleep, recumbent posture causes a reduction in the lung volumes, respiratory muscle tone, and lung compliance. The overnight physiological abnormalities include: increased airway inflammation and decreased steroid responsiveness, increased pulmonary capillary blood volume, functional differences in blood/air volume ratios and mechanical coupling of the parenchyma to the airways.

Associated genes (2):
- roraa (RAR-related orphan receptor A, paralog a): implicated via orthology, IEA based on RORA (Hsa)
- rorab (RAR-related orphan receptor A, paralog b): implicated via orthology, IEA based on RORA (Hsa)

Identifier: DOID:0080826
Parent terms: is a chronic asthma
